GO term: nucleotide metabolic process
Species: Caenorhabditis elegans
Database: Gene Ontology annotations
Description: The chemical reactions and pathways involving a nucleotide, a nucleoside that is esterified with (ortho)phosphate or an oligophosphate at any hydroxyl group on the glycose moiety; may be mono-, di- or triphosphate; this definition includes cyclic nucleotides (nucleoside cyclic phosphates).
Identifier: GO:0009117
Synonyms: nucleotide metabolism
Parent terms: is a nucleoside phosphate metabolic process
Child terms with annotated genes: purine nucleotide metabolic process (152); pyrimidine nucleotide metabolic process (21); nucleotide biosynthetic process (110); nucleotide catabolic process (35); cyclic nucleotide metabolic process (40); ribonucleotide metabolic process (131); 2'-deoxyribonucleotide metabolic process (7); diadenosine polyphosphate metabolic process (3); nicotinamide nucleotide metabolic process (48); flavin adenine dinucleotide metabolic process (1)
Aspect: biological process
Evidence codes: IEA electronic annotation

Genes annotated directly (2):
- gmpr-1 (GMP reductase): involved in, IEA
- guk-1 (guanylate kinase): involved in, IEA

Further genes annotated to more specific terms (171):
acy-1, acy-2, acy-3, acy-4, adk-1, adsl-1, adss-1, aldo-1, aldo-2, ampd-1, aprt-1, apy-1, argk-1, asb-1, asb-2, asg-1, asg-2, atic-1, atp-1, atp-2, atp-3, atp-4, atp-5, atp-6, B0001.4,
C29F7.3, C50D2.7, cox-5B, ctps-1, cyc-1, daf-11, dcs-1, dhod-1, dlg-1, dtmk-1, enol-1, exc-12, F08F8.7, F13E6.2, F17C8.9, F19B6.1, F38B2.4, F38B6.4, F38E11.6, F40F8.1, F58F12.1, figl-1, flad-1, gars-1, gcy-1,
gcy-11, gcy-12, gcy-13, gcy-14, gcy-15, gcy-17, gcy-18, gcy-19, gcy-20, gcy-21, gcy-22, gcy-23, gcy-25, gcy-27, gcy-28, gcy-29, gcy-3, gcy-31, gcy-32, gcy-33, gcy-34, gcy-35, gcy-36, gcy-37, gcy-4,
gcy-5, gcy-6, gcy-7, gcy-8, gcy-9, gmps-1, gpd-1, gpd-2, gpd-3, gpd-4, gpdh-3, gpi-1, gspd-1, haao-1, hap-1, hint-1, hpo-18, hprt-1, hxk-1, hxk-2, hxk-3, idh-1, idh-2, ipgm-1, K02F3.2,
kmo-1, kynu-1, let-754, magi-1, mdh-1, mig-23, nadk-1, nadk-2, ndk-1, ndx-4, ndx-9, nmat-1, nmat-2, nnt-1, nprt-1, ntfc-1, nth-1, ntp-1, odr-1, paic-1, parg-1, parg-2, pde-2, pde-4, pfas-1,
pfk-1.1, pfk-1.2, pgk-1, pnp-1, ppat-1, pps-1, prps-1, pyk-1, pyk-2, pyr-1, qns-1, R04F11.2, R05D3.6, R107.2, R12E2.11, R53.4, rfk-1, rpia-1, sahd-1, slc-25A18.1, slc-25A18.2, spe-5, T22D1.3, T25B9.9, T26E3.7,
tald-1, thk-1, tir-1, tpi-1, tyms-1, uda-1, umps-1, unc-32, upp-1, vha-10, vha-12, vha-13, W04G3.5, Y50E8A.6, Y57G11C.3, Y69A2AR.18, Y82E9BR.3, Y92H12BL.5, ZC262.5, ZK643.2, ZK673.2
